# PD232591

Organism: Homo sapiens
Source: Probes & Drugs

Targets (7):
- CYP1A2 (cytochrome P450 family 1 subfamily A member 2): biochemical pActivity 4.85
- ALDH1A1 (aldehyde dehydrogenase 1 family member A1): biochemical pActivity 5.95
- KMT2A (lysine methyltransferase 2A): biochemical pActivity 4.5
- HPGD (15-hydroxyprostaglandin dehydrogenase): biochemical pActivity 4.95
- TGR: biochemical pActivity 4.95
- CYP3A4 (cytochrome P450 family 3 subfamily A member 4): biochemical pActivity 6.0
- CYP2C19 (cytochrome P450 family 2 subfamily C member 19): biochemical pActivity 4.55
